olfactory placode formation (GO:0030910)
Mus musculus, miEAA, GO Annotations indirect mature

microRNAs (35):
- mmu-miR-134-5p
- mmu-miR-21a-5p
- mmu-miR-200c-3p
- mmu-miR-221-3p
- mmu-miR-297a-5p
- mmu-miR-466k
- mmu-miR-329-3p
- mmu-miR-466p-5p
- mmu-miR-1928
- mmu-miR-29b-3p
- mmu-miR-466d-5p
- mmu-miR-30e-5p
- mmu-miR-540-3p
- mmu-miR-466i-3p
- mmu-miR-466e-5p
- mmu-miR-3082-5p
- mmu-miR-1187
- mmu-miR-759
- mmu-miR-466i-5p
- mmu-miR-30a-5p
- mmu-miR-709
- mmu-miR-694
- mmu-miR-384-5p
- mmu-miR-30b-5p
- mmu-miR-297b-5p
- mmu-miR-222-3p
- mmu-miR-30c-5p
- mmu-miR-30d-5p
- mmu-miR-138-5p
- mmu-miR-543-3p
- mmu-miR-466l-5p
- mmu-miR-362-3p
- mmu-miR-297c-5p
- mmu-miR-665-3p
- mmu-miR-466a-5p
